Organism: Mus musculus
Source: Mouse Genome Informatics, Mammalian Phenotype annotations of single-gene genotypes

Genes whose perturbation gives this phenotype (1):
- Zfp597 (zinc finger protein 597): Zfp597<tm1Hnawa>/Zfp597<+> PMID:19968752

Further genes annotated to more specific terms (13):
- Chd7 (chromodomain helicase DNA binding protein 7)
- Eml1 (echinoderm microtubule associated protein like 1)
- Gclm (glutamate-cysteine ligase, modifier subunit)
- Grn (granulin)
- Magee2 (MAGE family member E2)
- Map1b (microtubule-associated protein 1B)
- Nfix (nuclear factor I/X)
- Npas3 (neuronal PAS domain protein 3)
- Nr2f1 (nuclear receptor subfamily 2, group F, member 1)
- Pcdha
- Pdzd8 (PDZ domain containing 8)
- Trappc9 (trafficking protein particle complex 9)
- Wasf1 (WASP family, member 1)

Phenotype: abnormal cingulate cortex morphology
any structural anomaly of the thick belt of cortex encircling the corpus callosum that responsible for producing emotional responses to physical sensations of pain and for cognitive control
Identifier: MP:0020749
Parent terms: is a abnormal fornicate gyrus morphology
Child terms with annotated genes: abnormal cingulate gyrus morphology (11); increased cingulate cortex size (1); decreased cingulate cortex size (2)
